# meiosis II (GO:0007135)

Organism: Caenorhabditis elegans
Source: WormEnrichr library GO Biological Process AutoRIF
Set type: genes linked to the term through PubMed papers that mention both

Genes (90):
- AC3.5 (Aminopeptidase;Aminopeptidase-like protein AC3.5)
- air-1 (Aurora kinase)
- air-2 (Aurora/IPL1-related protein kinase 2)
- ani-1 (Anillin-like protein 1)
- ani-2 (Anillin-like protein 2)
- ani-3 (Anillin-like protein 3)
- anp-1 (Aminopeptidase)
- ccep-290 (uncharacterized protein)
- cdk-1 (Cyclin-dependent kinase 1)
- ced-13 (uncharacterized protein)
- cids-2 (CID domain-containing protein)
- cki-1 (Cyclin-dependent kinase inhibitor 1)
- cki-2 (Cyclin-dependent kinase inhibitor domain-containing protein)
- cls-2 (Protein CLASP-2;TOG domain-containing protein)
- coh-3 (Rad21/Rec8-like protein C-terminal eukaryotic domain-containing protein)
- coh-4 (Rad21/Rec8-like protein C-terminal eukaryotic domain-containing protein)
- cul-2 (Cullin-2)
- cul-3 (Cullin family profile domain-containing protein;Cullin neddylation domain-containing protein;Cullin-3)
- cul-4 (Cullin-4)
- cyb-1 (G2/mitotic-specific cyclin-B1)
- cyb-3 (G2/mitotic-specific cyclin-B3)
- dpy-27 (Chromosome condensation protein dpy-27)
- egl-1 (Programmed cell death activator egl-1)
- elb-1 (Ubiquitin-like domain-containing protein)
- elc-1 (Elongin-C)
- fzy-1 (WD repeat-containing protein fzy-1)
- gen-1 (GEN1 Holliday junction resolvase homolog)
- gpr-1 (G-protein regulator 1)
- gsp-1 (Serine/threonine-protein phosphatase PP1-alpha)
- gsp-2 (Serine/threonine-protein phosphatase PP1-beta)
- gsp-3 (Serine/threonine-protein phosphatase PP1-gamma)
- hal-3 (uncharacterized protein)
- him-3 (HORMA domain-containing protein)
- him-6 (RecQ-like DNA helicase blm-1)
- him-8 (C2H2-type domain-containing protein)
- htp-3 (HORMA domain-containing protein)
- ify-1 (Securin-like protein)
- itr-1 (Inositol 1,4,5-trisphosphate receptor itr-1)
- kle-2 (Condensin-2 complex subunit kle-2)
- klp-18 (Kinesin motor domain-containing protein)
- lig-4 (DNA ligase IV)
- lin-5 (Spindle apparatus protein lin-5)
- lrr-1 (PIF1/LRR1 pleckstrin homology domain-containing protein)
- ltah-1.1 (Aminopeptidase ltah-1.1)
- ltah-1.2 (Peptidase M1 leukotriene A4 hydrolase/aminopeptidase C-terminal domain-containing protein)
- mat-1 (Cell division cycle protein 27 homolog)
- mbk-2 (Dual specificity tyrosine-phosphorylation-regulated kinase mbk-2)
- mei-1 (Meiotic spindle formation protein mei-1)
- mei-2 (Meiotic spindle formation protein 2)
- mel-26 (Protein maternal effect lethal 26;Protein roadkill)
- mesp-1 (MEiotic SPindle)
- mex-5 (Zinc finger protein mex-5)
- mex-6 (Zinc finger protein mex-6)
- mix-1 (Mitotic chromosome and X-chromosome-associated protein mix-1)
- mlc-4 (Myosin regulatory light chain)
- mpk-1 (Mitogen-activated protein kinase mpk-1)
- mus-81 (Crossover junction endonuclease MUS81)
- nmr-1 (LITAF domain-containing protein)
- nmy-2 (Myosin-11)
- oma-1 (CCCH-type zinc finger protein oma-1)
- oma-2 (CCCH-type zinc finger protein oma-2)
- par-6 (Partitioning defective protein 6)
- pie-1 (Pharynx and intestine in excess protein 1)
- pkc-3 (Protein kinase C-like 3)
- ppfr-1 (Serine/threonine-protein phosphatase 4 regulatory subunit 1)
- pph-6 (Serine/threonine-protein phosphatase 6 catalytic subunit)
- rbx-1 (RING-box protein 1)
- rec-8 (Meiotic recombination protein rec-8)
- saps-1 (Serine/threonine-protein phosphatase 6 regulatory subunit)
- sep-1 (Separin homolog sep-1)
- set-1 (Histone-lysine N-methyltransferase set-1;SET domain-containing protein)
- set-4 (Histone-lysine N-methyltransferase Suv4-20)
- sfa-1 (Branchpoint-bridging protein)
- sir-2.1 (NAD-dependent protein deacetylase sir-2.1)
- slx-1 (Structure-specific endonuclease subunit SLX1 homolog)
- smc-4 (Structural maintenance of chromosomes protein 4)
- spe-11 (Spermatocyte protein spe-11)
- spe-5 (V-type proton ATPase subunit B 2)
- spo-11 (DNA topoisomerase (ATP-hydrolyzing);Meiotic recombination protein spo-11)
- tac-1 (Transforming acid coiled-coil-containing protein 1)
- taf-4 (Transcription initiation factor TFIID subunit 4)
- ubc-18 (Ubiquitin-conjugating enzyme E2 ubc-18)
- unc-43 (Calcium/calmodulin-dependent protein kinase II association-domain domain-containing protein;Calcium/calmodulin-dependent protein kinase type II)
- vab-1 (Ephrin receptor 1)
- wee-1.3 (Membrane-associated tyrosine- and threonine-specific cdc2-inhibitory kinase wee-1.3)
- xpf-1 (DNA repair endonuclease XPF)
- Y67D8C.9 (Aminopeptidase)
- zen-4 (Kinesin-like protein)
- zyg-1 (putative serine/threonine-protein kinase zyg-1)
- zyg-9 (Zygote defective protein 9)
